# phytochelatin-metal complex formation

Organism: Candida albicans SC5314
Source: Gene Ontology annotations
Aspect: biological process
Evidence codes: IEA electronic annotation

A phytochelatin metabolic process in which a metal is incorporated with phytochelatin to form a complex.

Genes annotated directly (1):
- GSH2 (glutathione synthase): acts upstream of or within, IEA

Identifier: GO:0090423
Parent terms: is a phytochelatin metabolic process
